Organism: Xenopus laevis
Source: Alliance of Genome Resources disease annotations
Evidence codes: IEA electronic annotation

Associated genes (6):
- ptprb.L (protein tyrosine phosphatase, receptor type B L homeolog): implicated via orthology, IEA based on PTPRB (Hsa)
- ptprb.S (protein tyrosine phosphatase, receptor type B S homeolog): implicated via orthology, IEA based on PTPRB (Hsa)
- pik3ca.L (phosphatidylinositol-4,5-bisphosphate 3-kinase catalytic subunit alpha L homeolog): implicated via orthology, IEA based on PIK3CA (Hsa)
- kdr.L (kinase insert domain receptor L homeolog): implicated via orthology, IEA based on KDR (Hsa)
- pik3ca.S (phosphatidylinositol-4,5-bisphosphate 3-kinase catalytic subunit alpha S homeolog): implicated via orthology, IEA based on PIK3CA (Hsa)
- kdr.S (kinase insert domain receptor S homeolog): implicated via orthology, IEA based on KDR (Hsa)

Disease: breast angiosarcoma
An angiosarcoma and sarcoma of breast and vascular neoplasm of breast that is located in the cells that line the blood vessels within the breast or underarm area.
Identifier: DOID:4511
Synonyms: angiosarcoma of the breast; hemangiosarcoma of the breast
Parent terms: is a angiosarcoma; is a breast sarcoma
